regulation of chromatin organization
Candida tropicalis MYA-3404, Gene Ontology annotations

Any process that modulates the frequency, rate or extent of chromatin organization.

Identifier: GO:1902275
Synonyms: regulation of chromatin organisation; regulation of establishment or maintenance of chromatin architecture
Parent terms: is a regulation of cellular component organization
Regulates: regulates chromatin organization
Aspect: biological process
Evidence codes: IEA electronic annotation

Genes annotated directly (1):
- ADA2 (chromatin-binding transcription regulator): acts upstream of or within, IEA
